Cell type: root procambium, root meristem 
Species: Oryza sativa
Database: Plant Cell Marker DataBase
Plant Ontology: PO:0006307
Tissue: root meristem 

Markers, scrna-seq evidence (4):
LOC_Os12g25090, LOC_Os01g02880, LOC_Os07g49400, LOC_Os01g04050
